Organism: Homo sapiens
Source: Enrichr library PFOCR Pathways 2023
Set type: genes read from a pathway figure of a published paper
Resource: https://pfocr.wikipathways.org/

Genes (11):
MAVS HMGB1 LYN CD24 IRF3 ICE2 STAT3 NFATC1 TLR4 BCR CD80

Set: PMC7940683 F2
Study: PMC7940683
